# morbid obesity

Organism: Rattus norvegicus
Source: Alliance of Genome Resources disease annotations
Evidence codes: IEA electronic annotation

The condition of weighing two, three, or more times the ideal weight, so called because it is associated with many serious and life-threatening disorders. In the BODY MASS INDEX, morbid obesity is defined as having a BMI greater than 40.0 kg/m2.

Associated genes (26):
- Acss2 (acyl-CoA synthetase short-chain family member 2): marker via orthology, IEA based on ACSS2 (Hsa)
- Ager (advanced glycosylation end product-specific receptor): implicated via orthology, IEA based on AGER (Hsa)
- Apln (apelin): marker via orthology, IEA based on APLN (Hsa)
- Apob (apolipoprotein B): marker via orthology, IEA based on APOB (Hsa)
- Aqp7 (aquaporin 7): marker via orthology, IEA based on AQP7 (Hsa)
- Bbs4 (Bardet-Biedl syndrome 4): implicated via orthology, IEA based on BBS4 (Hsa)
- Cck (cholecystokinin): marker via orthology, IEA based on CCK (Hsa)
- Cep19 (centrosomal protein 19): implicated via orthology, IEA based on CEP19 (Hsa)
- Cpe (carboxypeptidase E): marker via orthology, IEA based on CPE (Hsa)
- Ctnnbl1 (catenin, beta like 1): implicated via orthology, IEA based on CTNNBL1 (Hsa)
- Cyp2e1 (cytochrome P450, family 2, subfamily e, polypeptide 1): marker via orthology, IEA based on CYP2E1 (Hsa)
- Cyp7a1 (cytochrome P450 family 7 subfamily A member 1): marker via orthology, IEA based on CYP7A1 (Hsa)
- Ghrl (ghrelin and obestatin prepropeptide): implicated via orthology, IEA based on GHRL (Hsa)
- Hif1a (hypoxia inducible factor 1 subunit alpha): marker via orthology, IEA based on HIF1A (Hsa)
- Hmgcr (3-hydroxy-3-methylglutaryl-CoA reductase): marker via orthology, IEA based on HMGCR (Hsa)
- Il1rn (interleukin 1 receptor antagonist): marker via orthology, IEA based on IL1RN (Hsa)
- Lpin1 (lipin 1): marker via orthology, IEA based on LPIN1 (Hsa)
- Mc4r (melanocortin 4 receptor): implicated via orthology, IEA based on MC4R (Hsa)
- Mchr1 (melanin-concentrating hormone receptor 1): implicated via orthology, IEA based on MCHR1 (Hsa)
- Nppb (natriuretic peptide B): marker via orthology, IEA based on NPPB (Hsa)
- Npy2r (neuropeptide Y receptor Y2): implicated via orthology, IEA based on NPY2R (Hsa)
- Ntrk2 (neurotrophic receptor tyrosine kinase 2): implicated via orthology, IEA based on NTRK2 (Hsa)
- Ppara (peroxisome proliferator activated receptor alpha): marker via orthology, IEA based on PPARA (Hsa)
- Ppargc1a (PPARG coactivator 1 alpha): marker via orthology, IEA based on PPARGC1A (Hsa)
- Scarb1 (scavenger receptor class B, member 1): marker via orthology, IEA based on SCARB1 (Hsa)
- Vldlr (very low density lipoprotein receptor): marker via orthology, IEA based on VLDLR (Hsa)

Further genes annotated to more specific terms (1):
Lep

Identifier: DOID:11981
Synonyms: morbid obesities; severe obesities; severe obesity
Parent terms: is a obesity
Child terms with annotated genes: congenital leptin deficiency (1)
